Organism: Rattus norvegicus
Source: Gene Ontology annotations
Aspect: biological process
Evidence codes: IEA electronic annotation; ISO sequence orthology

Genes annotated directly (2):
- Igg-2a (gamma-2a immunoglobulin heavy chain): involved in, IEA
- Igh-6 (immunoglobulin heavy chain 6): involved in, IEA

Genes annotated directly: acts upstream of or within, ISO (5):
C3 Fcgr2a Fcer1g Fcgr1a LOC134481532

Further genes annotated to more specific terms (1):
- RT1-A2 (RT1 class Ia, locus A2)

GO term: positive regulation of type IIa hypersensitivity
Any process that activates or increases the frequency, rate or extent of type IIa hypersensitivity, a type of inflammatory response.
Identifier: GO:0001798
Synonyms: up regulation of type IIa hypersensitivity; up-regulation of type IIa hypersensitivity; upregulation of type IIa hypersensitivity
Parent terms: is a regulation of type IIa hypersensitivity; is a positive regulation of type II hypersensitivity
Regulates: positively regulates type IIa hypersensitivity
Child terms with annotated genes: positive regulation of antibody-dependent cellular cytotoxicity (1)
